# PROSER2-AS1

Organism: Homo sapiens
Source: Enrichr library lncHUB lncRNA Co-Expression
Set type: genes whose expression correlates most with the named gene across public RNA-seq samples
Resource: https://amp.pharm.mssm.edu/lnchub/

Genes (100):
AGO3, ANKLE1, ARID1A, ARL17A, ARL17B, ARMH1, BTBD18, C1QTNF4, CCDC200, CD33, CD96, CDK6, CEBPE, CNTRL, CSF3R, CTSW, DCLRE1C, DOK3, EBLN2, ELANE, ETV6, FAM117A, FAM186B, GAB3, GFI1,
GOLGA8H, GOLGA8J, GOLGA8K, GOLGA8N, GOLGA8O, GOLGA8Q, GOLGA8R, GOLGA8T, INPP5D, ITGA4, KMT2A, KMT2D, LINGO3, LRRC37A, LRRC37A2, LYL1, MACROH2A1, MGA, MIS18BP1, MLLT10, MPHOSPH9, MPO, NPIPB5, NPIPB8, NPIPB9,
NTNG2, NUTM2G, OR2W3, P2RY8, PEAK3, PHIP, PIKFYVE, POLG2, POU4F1, PRAM1, PRSS57, PRTN3, PTX4, RAB44, RFX8, RPAP2, RREB1, RUNX1T1, S100PBP, S100Z, SCML2, SLC22A16, SLC35G6, SLFNL1, SPDYE1,
SPDYE16, SPDYE17, SPDYE2, SPDYE21, SPDYE2B, SPDYE3, SPDYE5, SPDYE6, SPDYE8, SPDYE9, SPN, TAS2R43, TEC, TRA2B, TRIM58, TUT4, UBASH3B, UPF2, VSTM1, WDFY2, ZBTB34, ZMYM6, ZNF439, ZNF660, ZNF70
